Set: ndrg2
Species: Homo sapiens
Database: Harmonizome dataset GeneRIF Biological Term Annotations
Description: NDRG family member 2. This gene is a member of the N-myc downregulated gene family which belongs to the alpha/beta hydrolase superfamily. The protein encoded by this gene is a cytoplasmic protein that may play a role in neurite outgrowth. This gene may be involved in glioblastoma carcinogenesis. Several alternatively spliced transcript variants of this gene have been described, but the full-length nature of some of these variants has not been determined. [provided by RefSeq, Jul 2008] (NCBI Entrez Gene Database, 57447)
Set type: biological term
Association: gene-biological term associations from literature-supported statements describing functions of genes
Measurement: association by literature curation

Genes (32):
AKT1, BMP4, CCND1, CD24, CDH1, CTNNB1, GFAP, HIF1A, IL10, JUN, LEF1, MCRS1, MIR650, MMP2, MMP9, MYC, NDRG1, NDRG2, NDRG3, NDRG4, NFKB1, NR1H4, PIK3CA, PTEN, RABAC1,
SGK1, SOCS1, STAT3, TIMP2, TP53, WT1, ZBTB17
